Phenotype: abnormal urease activity
Species: Schizosaccharomyces pombe
Database: PomBase single-locus phenotype annotations
Description: A molecular function phenotype in which the observed rate of urease activity is abnormal.
Identifier: FYPO:0003642
Parent terms: is a abnormal catalytic activity
Child terms with annotated genes: decreased urease activity (1); abolished urease activity (1)

Genes whose perturbation gives this phenotype (2):
- ure6 (urease accessory protein ure6): ure6- (unknown, Not assayed or wild type, cell growth assay) PMID:12471450
- ure7 (urease accessory protein UREG): ure7- (unknown, Not assayed or wild type, cell growth assay) PMID:12471450

Further genes annotated to more specific terms (2):
nic1, ure4
